Organism: Homo sapiens
Source: miEAA, NPInter precursor

microRNAs (4):
- hsa-mir-107
- hsa-mir-122
- hsa-mir-6838
- hsa-mir-222

microRNA set: NONHSAG053858
